GO term: mitochondrial potassium ion transmembrane transport
Species: Macaca mulatta
Database: Gene Ontology annotations
Description: The process in which a potassium ion is transported across a mitochondrial membrane, into or out of the mitochondrion.
Identifier: GO:0140141
Parent terms: is a potassium ion transmembrane transport
Aspect: biological process
Evidence codes: IEA electronic annotation

Genes annotated directly: involved in, IEA (4):
ABCB8 CCDC51 GHITM LETM1
